15735721-SuppTable1b
Homo sapiens, Harmonizome dataset GeneSigDB Published Gene Signatures

Study: PMID:15735721
Link: http://genesigdb.org/genesigdb/signaturedetail.jsp?signatureId=15735721-SuppTable1b
Set type: PubMedID
Association: gene-PubMedID associations by PubMedID of publication reporting gene signature
Measurement: association by data aggregation

Genes (144):
ABCD3, ABCG2, ADI1, AQP3, ARMCX6, ASF1A, ATP2B1, ATP5MJ, BCL2L13, BET1, BTN3A3, CAST, CCNG1, CDKN1B, CMC4, CMTR1, CYB5B, DCPH1, DDX60, DNAJB4, EHF, EIF1AY, EIF2AK2, FAM13A, FANCL,
FKBP3, GASK1B, GCLC, GLT8D1, GRB14, GTF2I, H2AC19, H4C15, HERC5, HERC6, HEXIM1, HHEX, HIBCH, HLA-DMA, HMGCS1, HPGD, HSD17B11, HSPA1A, HSPA1B, HSPA6, ID3, IFI27, IFI35, IFI44, IFI44L,
IFI6, IFIH1, IFIT1, IFIT3, IFITM1, INSL4, IQGAP2, IRF7, ISG15, ISG20, KIF18A, LAMP3, LANCL1, LAP3, LDAH, LPAR6, LSM14A, LYSET, MEGF9, MID1, MOAP1, MOCS2, MPC2, MX1, MX2,
NAPA, NCALD, NR4A2, NUDT9, OAS1, OAS2, OAS3, OASL, PARP12, PDCD2, PDE3A, PDGFRL, PDK4, PEX11B, PEX2, PGRMC2, PLA2G4A, PLCB4, PLSCR1, PNMA8A, PNRC2, PREPL, PRP4K, PSMB9, PSMF1,
RAB11A, RAB40B, RASSF9, RFX5, RHOBTB1, RIGI, RNF43, SAMD9, SAMHD1, SCD5, SHFL, SLC12A2, SLC33A1, SOX9, SP100, SP110, SRSF5, ST8SIA4, STAT1, TAF9B, TAP1, TBPL1, TDRD7, TENT5A, TLR3,
TMEM14B, TMEM50A, TMEM97, TNFSF10, TP53I3, TRANK1, TRIM14, TRIM21, TRIM22, TRIM5, TRMT1L, TST, UBE2L6, USP18, VPS45, WWTR1, ZBED5, ZC3HAV1, ZNF302
